Structure: epithelium of paramesonephric duct of female
Species: Mus musculus
Database: Alliance of Genome Resources curated wild-type expression
Identifier: EMAPA:35319
Parent terms: is a female reproductive system epithelium; part of paramesonephric duct of female
Aspect: anatomical structure

Genes expressed here (22):
- Chd2 (chromodomain helicase DNA binding protein 2): (TS22, RNA in situ) PMID:23920106
- Pms2 (PMS1 homolog2, mismatch repair system component): (TS22, RNA in situ) PMID:23920106
- Tet2 (tet methylcytosine dioxygenase 2): (TS22, RNA in situ) PMID:23920106
- Mbd2 (methyl-CpG binding domain protein 2): (TS22, RNA in situ) PMID:23920106
- Tdg (thymine DNA glycosylase): (TS22, RNA in situ) PMID:23920106
- Ung (uracil DNA glycosylase): (TS22, RNA in situ) PMID:23920106
- Msh2 (mutS homolog 2): (TS22, RNA in situ) PMID:23920106
- Dnmt1 (DNA methyltransferase 1): (TS22, RNA in situ) PMID:23920106
- Wnt7a (WNT family member 7A): (TS21, RNA in situ) PMID:9790192; (TS22, RNA in situ) PMID:9790192
- Tet1 (tet methylcytosine dioxygenase 1): (TS22, RNA in situ) PMID:23920106
- Dnmt3b (DNA methyltransferase 3B): (TS22, RNA in situ) PMID:23920106
- Smug1 (single-strand selective monofunctional uracil DNA glycosylase): (TS22, RNA in situ) PMID:23920106
- Apobec2 (apolipoprotein B mRNA editing enzyme, catalytic polypeptide 2): (TS22, RNA in situ) PMID:23920106
- Sfrp5 (secreted frizzled-related sequence protein 5): (TS22, RNA in situ) PMID:16700072
- Sfrp2 (secreted frizzled-related protein 2): (TS21, RNA in situ) PMID:16700072; (TS22, RNA in situ) PMID:16700072
- Tet3 (tet methylcytosine dioxygenase 3): (TS22, RNA in situ) PMID:23920106
- Mlh1 (mutL homolog 1): (TS22, RNA in situ) PMID:23920106
- Mbd4 (methyl-CpG binding domain protein 4): (TS22, RNA in situ) PMID:23920106
- Apobec3 (apolipoprotein B mRNA editing enzyme, catalytic polypeptide 3): (TS22, RNA in situ) PMID:23920106
- Aicda (activation-induced cytidine deaminase): (TS22, RNA in situ) PMID:23920106
- Dnmt3a (DNA methyltransferase 3A): (TS22, RNA in situ) PMID:23920106
- Fzd1 (frizzled class receptor 1): (TS22, RNA in situ) PMID:17532316
